# Ser-tRNA(Ala) deacylase activity

Organism: Macaca mulatta
Source: Gene Ontology annotations
Aspect: molecular function
Evidence codes: IBA biological aspect of ancestor; IEA electronic annotation

Catalysis of the hydrolysis of misacylated Ser-tRNA(Ala).

Genes annotated directly (2):
- AARS1 (alanyl-tRNA synthetase 1): enables, IEA
- LOC712203: enables, IBA; IEA

Identifier: GO:0002196
Parent terms: is a aminoacyl-tRNA deacylase activity
